# PMC1894940__F5

Organism: Homo sapiens
Source: Harmonizome dataset PFOCR Pathway Figure Associations 2023
Set type: pathway

Inhibition of COX-2 modulates multiple functional pathways during acute inflammation and pain (Pathway Figure Optical Character Recognition, )

Genes (7):
ALOX12B, ALOX15B, ALOXE3, IL6, PGD, SOCS3, SOD2

Study: PMC1894940
Link: https://pfocr.wikipathways.org/figures/PMC1894940__F5.html
